GO0021675 nerve development
Mus musculus, miEAA, miRWalk GO mature

microRNAs (9):
- mmu-let-7d-5p
- mmu-miR-124-3p
- mmu-miR-15a-5p
- mmu-miR-206-3p
- mmu-miR-30a-5p
- mmu-miR-30d-5p
- mmu-miR-34b-5p
- mmu-miR-381-3p
- mmu-miR-495-3p
